oocyte/zygote/embryo maturation arrest 5
Rattus norvegicus, Rat Genome Database disease ontology annotations

An oocyte/zygote/embryo maturation arrest that is characterized by female infertility due to inability of the oocyte to exit metaphase II, resulting in fertilization failure and that has material basis in homozygous or compound heterozygous mutation in the WEE2 gene on chromosome 7q34.

Identifier: DOID:0061307
Synonyms: oocyte maturation defect 5; OOMD5; OZEMA5
Parent terms: is a autosomal recessive disease; is a oocyte/zygote/embryo maturation arrest; is a Female Infertility
Evidence codes: ISO sequence orthology

Genes annotated directly (1):
- Wee2 (WEE2 oocyte meiosis inhibiting kinase): ISO from OMIM
